GO term: metalloaminopeptidase activity
Species: Nakaseomyces glabratus CBS 138
Database: Gene Ontology annotations
Description: Catalysis of the hydrolysis of a single N-terminal amino acid residue from a polypeptide chain by a mechanism in which water acts as a nucleophile, one or two metal ions hold the water molecule in place, and charged amino acid side chains are ligands for the metal ions.
Identifier: GO:0070006
Parent terms: is a aminopeptidase activity; is a metalloexopeptidase activity
Aspect: molecular function
Evidence codes: IEA electronic annotation

Genes annotated directly: enables, IEA (6):
- CAGL0G03641g
- CAGL0G03971g
- CAGL0L09185g
- CAGL0J03300g
- CAGL0F02233g
- CAGL0I01298g
